Organism: Homo sapiens
Source: ChEA3, ReMap ChIP-seq library
Content: genes near the strongest ChIP-seq peaks of the factor, merged over experiments

Putative targets (1448):
MALAT1, CIRBP, MIDN, CIRBP-AS1, ATP5F1D, CBARP, LINC01962, FAM174C, TRIM7, CDC37, PDE4A, NEAT1, ACTB, KLF16, PER1, MIR4736, MIR6088, IER2, STX10, VAMP2, SCYL1, H3C2, BBC3, H2AC4, MIR142,
H4C2, CCDC85B, TRIM41, TMEM107, MIR4638, FIBP, BORCS6, SNORD118, TSPOAP1, JUNB, CCDC106, H2AC7, H3C10, H2AC14, H2BC7, H2BC14, H3C4, MIR1181, H2AC13, REXO1, H2BC13, H4C11, BHLHE40-AS1, RHOF, ZNF581,
MIR3190, ZNF580, H4C1, MIR6883, LINC01089, SETD1B, TLCD1, FOSL1, BHLHE40, ZFP36, MIR612, H3C1, CCDC9, MIR4530, MIR5684, CBX4, EFNA2, LINC01977, H4C5, NEK8, PRDX2, H2BC3, FOSB, H4C12, NAB2,
NEMP1, CTSW, PTP4A2, H3C3, TAPBP, TNFRSF8, PPP1R14B, PLEKHG2, ERF, ARID3A, H4C4, PTPN6, TRAF4, SNORD4B, LAPTM5, RNU7-1, TSPOAP1-AS1, ACTG1, SNORD42A, PLCB3, C12orf57, GPR137, CXXC5-AS1, ZNF784, H1-1,
SNORD4A, FKBP2, NOS3, ZBTB22, CIC, MIR661, H2BC15, MIR3188, KISS1R, RNASEH2A, LTBP4, JUND, KCNH2, H2AC15, RGL2, CXXC5, JMJD8, U2AF2, H4C8, TNFRSF12A, STUB1, CLDN6, EFEMP2, CLDN9, IRF2BP1,
AURKB, KDM6B, NACC1, SNORD42B, ERCC1, TRMT1, THOC6, PIDD1, RPLP2, HCFC1R1, FTL, SNORA52, ID3, WDR24, TRAJ47, R3HDM4, TRAJ48, TRAJ46, IL40, PFN1, TRAJ45, ZFP36L1, ENO3, GPR15, TRAJ49,
TRAJ44, ANXA2R, RPL23A, JSRP1, OAZ1, UBC, FGR, TRAJ43, TRAJ50, FSCN2, DBP, RHBDL1, TRAJ42, FSCN1, BAD, HSP90AB1, TRAJ41, MIR5188, SUPT4H1, CRTC2, ABHD17A, H2BC8, BTG2-DT, MIR6737, PNPLA2,
BTG2, GSK3A, FLAD1, TRAJ52, RAB34, H2AC8, ZFP36L2, TRAJ40, ANO8, GTPBP3, MIR200CHG, LENEP, CA11, TMEM88, PDLIM7, TRAJ39, MIR155, PRR7, TRAJ38, LINC01126, PIH1D1, MIR200C, ALDH16A1, TRAJ37, MIR4647,
PRR7-AS1, AGRN, DAXX, TRAJ36, IRF2BP2, TRAJ35, ABHD8, TRAJ34, LINC02255, MIR141, DDA1, CREB3L4, IER5, FBXL16, ZBTB7B, MIR4258, TRAJ33, RHOT2, SLC35B2, MIR4492, MIR6834, HIC1, TRAJ32, CKS1B, SLC39A1,
UNC45A, VEGFB, SHC1, BACC1, WDR46, PTMA, SLC25A22, ABCA7, MIR195, CIMAP1B, TRAJ53, PFDN6, MIR497, TYMP, LINC02332, PPM1N, CYB5D1, CNN2, TRAJ31, PANO1, MIR497HG, MKNK2, KCNC3, TMC6, TMSB4X,
TRAJ54, RNU6-777P, LINC00324, FAM89B, SMAD7, TRAJ30, RNASEK-C17orf49, ARHGAP45, MIR212, RNASEK, KCNN4, SNORA70, SLC17A7, ALOX12-AS1, TRAJ29, SERTAD1, CFL1, KCNK4, HDDC3, H1-2, LYL1, EHBP1L1, SSBP4, MIR132, METRN,
SPN, MIR1244-1, HLA-DMA, ZNRD2, TRAJ28, ZNRD2-DT, BCL6B, BRD2, TRAJ27, MIR6782, SCO2, FLT3LG, DENND4B, CDK9, MIR6873, TRAJ26, MIR3960, DNAJC4, RNU6-2, PIP5KL1, TRAJ25, PSD, NAPSA, PEAK3, TMC8,
TRAJ24, LTA, IZUMO1, TMEM259, TRAJ23, CRACR2B, RHOH, TRIB3, SH2D3C, CATSPERZ, RASIP1, TRAJ22, TRIP10, PLEC, TNF, GPR108, MIR4505, HES7, CDK5, TRAJ56, ESRRA, BAX, LINC01627, TRAJ21, FBXL15,
CUTA, IQCN, DOK3, MIR6791, SLC4A2, MIR4420, KLF6, TRAJ20, TNFSF9, ST6GALNAC4, H2AX, ZNF213-AS1, SYNGAP1, DBN1, TRAJ57, UBTF, ISG15, LINC02574, PPAN-P2RY11, PPAN, POLR2E, SCARNA12, HRC, TRAJ19, RN7SL836P,
H2BC6, TRAJ18, EML2, ANGPTL6, DPM2, NFKBIE, MED29, SNORD105, E2F3, MIR23A, ATXN7L3, PPP1R15A, PAF1, MIR27A, DUSP10, LRRC25, NR1H2, TRAJ17, HES4, SLC25A11, RTN2, MIR24-2, LINC01353, SPAG7, CD22,
ANTKMT, RNF167, TRAJ58, MAFG, MILIP, SNORD105B, TRAC, USP3, PIEZO1, TRAJ16, MLLT6, BICDL2, GREP1, H4C9, OR2V2, RNU6-487P, EHD1, SEPTIN1, TUT1, MAZ, EEF1G, DDAH2, MUS81, MIR4734, C11orf68,
HMGN4, ICAM1, UPK2, P2RY11, TNFRSF14, DRAP1, H3C6, CTDSP1, TRAJ14, H2AC11, BCL9L, GIT1, TRPT1, EML2-AS1, TRAJ13, H2BC11, GIPR, FASTK, GPX4, TNFRSF14-AS1, RAD23A, CHRNB1, TRAJ59, ZNF213, DYNLT4,
TMEM134, NUDT22, TRAJ12, HMGA1, TBC1D17, TRAJ1, MIR6515, CALR, PRRT2, PNKP, BTBD19, TRPM4, AKT1S1, RPL10, MIR155HG, TRAJ11, TMUB1, KLHDC7B, C2CD2L, ANKRD13B, ZNF48, PPP1R9B, QPRT, CD68, CD151,
CLIC1, F12, TRAJ2, TRIM69, PHF1, MDS2, SIRT7, CUEDC2, GNG8, TRAJ10, MSH5, MSH5-SAPCD1, MIR6864, SNORA67, MIR6835, WDR90, ALOXE3, JTB, PLEKHA4, TRAJ3, HNRNPL, SNORD10, CEND1, HSPA1B, SNORA48,
LTB, TRAJ9, TRAJ61, MTA2, MIR6865, HTRA2, AUP1, CBFA2T3, MPDU1, HSPA1A, TRAJ4, SCRT1, TRAJ7, MIR6747, EGR3, FUT1, CBX8, HSPA1L, HMBS, PLK3, PRX, RPL13A, MIR6881, FARSA, NRARP,
FGF21, MIR4750, DQX1, PPP1R13L, EIF4A1, FNBP1, ATN1, PTGIR, GADD45GIP1, AGAP3, POLR1G, MIR330, LINC02288, TAFAZZIN, TRAJ6, TRAJ5, PHB2, MIR192, GADD45A, ST6GALNAC6, LSM4, PROCA1, H2BC12, SERTAD3, EMG1,
MIR194-2, PCBP1-AS1, VASP, FPGS, TUBB, SNORD32A, SYNGR3, H2AC12, AIP, NRSN2-AS1, DNASE1L1, LTBP3, FGF11, SNORD33, ZNF526, FOXA3, DDX41, DEDD2, AP3D1, VGF, ATF4, SNORD34, MIR26B, RNU6-927P, MAN2A2,
DOT1L, MIR5196, DPP7, SNORD35A, MIR3143, MDC1, ASIC3, HDAC7, LINGO3, PIM3, RBM38, CORO1B, CCR7, TRABD2A, GRK6, GFER, DDIT4, TPGS1, NOXO1, SYMPK, H2AC16, SOX18, H1-5, TCEA2, NQO2,
LINC01011, H2BC17, H2AC17, H3C12, DDIT4-AS1, MRPL4, CDKN1B, NRSN2, H2BC10, MIR146B, CLDND1, PAGR1, SAPCD2, C3, TMSB10, NR4A2, GLI1, PYCR3, AHNAK, MAN1B1, MAN1B1-DT, JARID2-AS1, ICAM5, EMD, GYS1,
TUBA4B, H2BC5, EEF1D, GPR152, CABP4, RUVBL2, GRIN3B, LY6G6C, TMEM151B, ICAM4, TIGD5, TRMT112, PRDX5, HOXB5, PTPRCAP, IZUMO4, MIR194-2HG, PYGO2, TOR4A, MIR3189, ATP6V0C, FARSA-AS1, MIR642A, MIR6821, IFI30,
TULP2, CREB3L2, WDR18, GPR132, E2F1, HOXB4, MRPL34, PRR36, EXOC3L4, PCGF1, TLX2, MOB3A, NECAB3, MIR10A, PFN3, HEXIM1, PKMYT1, UAP1L1, AKR1D1, KMT2B, FBXL18, SYT5, PCYT2, H3C11, LST1,
NUCB1, UCKL1, PPFIA3, KAZALD1, MIR6853, SHKBP1, LBX2, H3C8, TLN1, CREB3, OVCA2, LINC01816, UFSP1, FBXL14, HAGHL, CCDC78, C19orf73, LBX2-AS1, IRF3, ATG9B, LINC00656, FLNA, SMIM29, HES1, ODAD1,
TMEM102, H4C13, RPL18, MIR4653, MPV17L2, BCL2L12, RN7SL649P, MIR4726, RPS11, PYCR1, NFIC, ENTPD2, H1-4, SPHK2, ZNF865, JARID2, TONSL, SNHG32, RNU7-26P, PLEKHH3, RPS6KB2-AS1, ZNF511, ZNF771, LINC02354, EMP3,
NANOS3, SOX15, PHF19, ZNF511-PRAP1, TUBGCP2, MPIG6B, B2M, MINCR, GBA1, C1QTNF5, PATL2, HOXB3, HOXB6, PCBP1, SFXN3, RNPEPL1, SYNGR2, PDZD7, THBS3, SRRT, MTX1, PPP1R35, IRF2BPL, SNORD48, LSM2,
ABCB8, MFRP, ROM1, SLC52A2, XXYLT1-AS2, CNN1, CDT1, PPP1R18, RPS19BP1, MYL11, MDC1-AS1, GATA2-AS1, DPAGT1, GFY, DGAT1, RN7SL36P, ANKMY1, MKLN1, SNORD35B, SGCA, SMG9, LINC-PINT, RN7SL688P, STK40, CATSPERQ,
IGFLR1, PTH2, DAND5, EML3, PRMT1, PTPN7, NRM, ZNF512B, GLB1L, LBHD1, STK16, SMAD3, UQCC3, PIM2, TBC1D10B, CDKN1A, TBL3, CYP11A1, NPDC1, TRDV3, UCKL1-AS1, SPACDR, MIR22HG, FLOT1, IER3-AS1,
RNF26, WDR81, GPS2, SLC16A3, LY6G6D, MIR6875, CSNK2B, ATP6V1G2, ZFTRAF1, TMEM91, PANDAR, NAPRT, GPANK1, FLYWCH2, AMDHD2, KIFC2, RARA-AS1, ECSIT, MIDEAS, INHBE, AP1S1, MBOAT7, CCDC57, TSEN34, COASY,
RMI2, TRIP6, CNTNAP1, MNT, IER3, MIR6752, CALY, LY6G6E, ZNF696, PTPN1, LINC01585, E2F2, FFAR1, MYADML2, PHF13, NEURL4, PSENEN, SOCS1, SNORD52, RN7SL128P, MCRIP2, FRMD8, ZNF627, ELOF1, SNORA57,
MVP, ABHD16A, U2AF1L4, RN7SL466P, TGFB1, CSKMT, DNAAF3, GATA2, ZNHIT2, TUBB4A, B3GALT4, FGFRL1, C11orf98, ISYNA1, SNORD3J, TM7SF2, RPS6KB2, HSD17B1, METTL26, INAFM1, GP1BA, RN7SL473P, APOLD1, UBXN1, HNRNPF,
PRR19, MIR4646, ADGRE5, EIF3G, MROH6, MIR22, ARVCF, LY6G5B, KLHL21, LY6G6F, MIR4257, RAB3A, TANGO2, IL21R, MIR6750, C6orf47, MYB, TMC4, RN7SL471P, HOXB8, DOK1, TAGLN2, TFAP4, RN7SL600P, BCOR,
HMG20B, NFKBIL1, RNF151, LINC01971, MIR4321, H1-3, CCR10, TPRN, TONSL-AS1, MMP25, TPI1, NDOR1, TMEM203, FBXL6, HEXIM2, ACHE, ADAMTSL4, CSRNP1, RNU6-9, DUSP28, CDC42BPG, DAD1, CISD3, GPR183, MIR3137,
ACTL10, ATP6V1G2-DDX39B, MED16, FOXO3, LRRC23, HCG15, MIR6721, SDF2L1, FIZ1, MIR150, MFSD12, ESYT2, RASSF1-AS1, SNORA78, SRGN, SENP3-EIF4A1, GDF15, SLC16A13, DLGAP1-AS1, MIR7850, SNAI3-AS1, GBA2, MVD, DLGAP1-AS2, ZNF747,
MAMSTR, RGP1, SNHG9, MIR4666A, WDR74, RNU2-2, SLC38A2, RPS2, NPB, IRF1, LIN7B, H2AC6, MAP3K6, NR1D1, AGPAT1, GLI4, ADAMTSL4-AS1, H2BC4, GATD1, FOS, LY6G5C, MIR7846, POLR2L, MIR6787, TNFRSF1B,
MRPL49, RNU5E-6P, PGAP6, TUBA4A, SNORD22, RNF5, MYO1C, MIR6893, EIF5A, MYPOP, SH2D3A, H2BC26, LINC01841, FAU, GRIN1, ENTREP3, MIR5695, ENO2, SNORD30, SENP3, RN7SL2, RNF208, H2AC25, MLX, TSPAN4,
SERPINB6, GASAL1, SACK1E, PAFAH1B3, CDK6, DNAJB2, RNA5SP440, SNORD28, C6orf47-AS1, AMH, DUSP22, SNORD27, TUSC2, SNORD96A, LIN37, IFI6, SLC35A2, TLCD2, SNORD26, MAF1, FCN3, ELF4, CAPN10-DT, SNORD25, RAB11FIP1,
CAPN10, FUT7, SNHG1, PRKCB, SLC3A2, RASSF1, PTOV1-AS2, SYCE2, ZMYND10-AS1, SH3BGRL3, FOXH1, MIR6833, PTK6, EGFL8, RNA5SP463, SCAMP4, ZNF628, SETD1A, CYSRT1, SNORA64, RN7SL215P, LINC00677, IKBKE-AS1, SLC2A1-DT, PPP1CA,
ADAT3, SRMS, SPRED2, SH2B3, DLG4, FNDC11, TMUB2, SLC2A1, SKIDA1, SAMD14, ZCWPW1, MLLT10, SMIM14, RN7SL513P, LRRC8E, ACADVL, PPP1R16A, USHBP1, CCDC142, ARHGAP4, NAT16, EFNA3, NAA10, HCG11, HDAC3,
RELL2, ESYT1, TTC31, ST3GAL2, AMN1, MEPCE, MARK4, SNORA10, CCDC116, MIR92B, SIAH2-AS1, ASB16-AS1, SNORA73B, RHOG, GEMIN7, ZC3H10, MIR6855, TNFAIP2, MXI1, CD70, RENBP, RN7SL353P, DUSP1, ZNF524, SLC25A45,
SIAH2, TCF7, ABCA2, TNNI3, POLD1, DENND3, PRAP1, RAB13, LINC01063, RPS9, SAMD10, MGAT4B, SNORD95, MT-ND4, MT-ND4L, MT-TR, MT-ND3, MT-TG, FOXO4, HYAL2, KMT5C, ANKLE1, MCL1, TAF6, CNPY4,
SQSTM1, MIR324, NAGLU, ZFPM1, MGME1, NCR3, SNX5, MT-CO3, USP5, MCM7, MIR6813, NME4, CDCA3, SNORA73A, ZNF775, ZNF598, AP4M1, LINC01970, MT-TH, RNF224, MT-TS2, SPATA2L, NPW, NAIF1, SLC25A25,
ADAM8, MT-TL2, WDR97, SH3BP1, MT-ATP6, MT-ND5, SHFL, PIP5K1C, DNMT1, S1PR2, VIM, B3GAT3, SLC15A4, MT-ATP8, ISOC2, TXNIP, MT-TK, PRICKLE3, DVL2, MIR425, MADCAM1, NDUFAF3, PPP1R37, ZBTB32, AP3M2,
MIR191, ACAP1, ZNF205, LINC02908, PHF23, NCAPH2, SHARPIN, MIR21, BEST4, TMEM150B, GEMIN7-AS1, MIR6749, YDJC, CYC1, MT-CO2, MT-TD, MT-TS1, STIM1, MIR6848, ZBTB7A, PUSL1, MIR5088, GFUS, KIF22, ZNF296,
MUC1, CENPB, CDC25B, RPL41, NSMF, TMEM131L, MIR6769B, MIR4687, VEGFA, CDC34, TNK2-AS1, CXorf65, SLC34A3, RPS16, GALE, MARS1, ZNF768, MIR4322, MIR623, EFNA4, MIEF1, VIM-AS1, MIR4749, AGER, MIR5189,
SNHG3, MIR3945, ACAP3, DALRD3, TSC22D4, LMF2, ACSL1, SLC35G6, RCC1, H4C6, OST4, TJP3, TRMT2A, SUPT5H, CTF1, RNF126, USF1, MT-CO1, MT-TY, RNASE4, RN7SL833P, MT-TC, SSNA1, WFIKKN1, SAMD1,
MIR7114, ANG, MT-TN, FLYWCH1, EEF2K, LOXL3, PRPF6, ANAPC2, MT-TA, GABARAP, LINC01556, MT-TW, MRPL28, CHIT1, RANBP1, PBXIP1, ADAT1, CFLAR, MAPKAPK2, ORAI2, RNF223, FBXL19, RN7SL121P, VAV1, SLC11A1,
FBXL19-AS1, BCL7C, PERM1, MIR548AC, DHDH, SCAMP3, PLCD3, MIR5004, ZNF692, C20orf144, VPS9D1-AS1, EMILIN1, MBLAC1, MT-ND6, INTS5, MT-ND2, NDUFB10, LYPLA2, TBC1D22A, STX5, MT-TM, MT-TQ, MCAM, TPCN1, MT-TE,
MT-CYB, ZMYND10, ZBTB35, C19orf67, DRC10, C20orf204, SNORD17, FAM78A, MT-TI, SPEF1, GANAB, MEF2D, PTOV1-AS1, MIR762, ZNF653, CD164L2, RNU6-502P, SREBF1, MIR6816, NAT14, PMAIP1, MIR301B, RAB8B, PGPEP1, APRT,
SNORA80B, TSTD1, WRAP73, VPS28, LRRN4CL, RGS19, TP73, ODC1, MIR6727, ENTPD8, IKBKE, PLP2, ZNF672, CD58, AHDC1, CCDC69, OPRL1, CARNS1, GPAA1, CEMP1, PTOV1, ZNF217, MIR130B, LBHD2, MAP2K7,
TRDC, ARID1A, MT-ND1, VKORC1, DHX16, MT-TL1, GPR19, MIR1199, MRPL53, ACBD4, NRROS, LINC01348, REPIN1, SYCE3, BCAT1, JADE2, TNFSF13, PIGX, NBEAL2, FCRLB, ALYREF, LENG1, BTN3A2, VPS11, TRPV2,
GADD45B, SLC26A1, DUSP12, ZNF668, MIR3178, ZNF646, RN7SL219P, VARS1, RNU6-450P, DIAPH1, RCCD1, HSD3B7, DDX39B, ORAI3, SMIM1, MIR6751, PPT2-EGFL8, PPP4C, CD72, BSG, PAQR4, GSDMD, RASSF5, C10orf95-AS1, DDX39B-AS1,
PRSS53, TNIP1, GPR107, TBX6, MAFF, CBX3, LINC01220, SEMA6B, PLVAP, MIR202HG, MISP3, MIR202, MIR106B, FES, FSTL3, SHB, SNORA80C, MT-TT, FUOM, ATP6AP1, KCNK7, MAST1, LYN, PPT2, CYBA,
MIR93, FFAR3, ARID5A, CARINH, MIR6726, LSM10, MIR25, SPEN, MT-TP, GPR84, ANAPC11, MIR6847, RNU7-107P, HNRNPA2B1, QPCTL, SLC49A3, NARF, FAAP20, CCDC194, MSMP, SNAI3, ZGLP1, SNRPD2, CD63, EVI5L,
TMEM109, PRRT1, MXD3, RPL36AL, BTBD2, MGAT2, RNU7-11P, RPL3L, WDR6, LMNB1, RN7SL116P, TUBB4B, TBC1D24, ANKZF1, LMNB1-DT, CCDC12, ZNF764, ATG9A, AGBL5-IT1, TNK2, MT-RNR2, HSD17B14, BABAM1

Transcription factor: CREM (cAMP responsive element modulator)
